erythropoietin receptor activity
Mus musculus, Gene Ontology annotations

Combining with erythropoietin and transmitting the signal from one side of the membrane to the other to initiate a change in cell activity.

Identifier: GO:0004900
Parent terms: is a cytokine receptor activity
Aspect: molecular function
Evidence codes: IBA biological aspect of ancestor; IDA direct assay; IEA electronic annotation; ISO sequence orthology; ISS sequence or structural similarity; TAS traceable author statement

Genes annotated directly (1):
- Epor (erythropoietin receptor): enables, TAS PMID:20299672; IDA PMID:8341708; ISS; IBA; 2 more
